Gene set: cd160
Species: Homo sapiens
Database: Harmonizome dataset GeneRIF Biological Term Annotations
Description: CD160 molecule. CD160 is an 27 kDa glycoprotein which was initially identified with the monoclonal antibody BY55. Its expression is tightly associated with peripheral blood NK cells and CD8 T lymphocytes with cytolytic effector activity. The cDNA sequence of CD160 predicts a cysteine-rich, glycosylphosphatidylinositol-anchored protein of 181 amino acids with a single Ig-like domain weakly homologous to KIR2DL4 molecule. CD160 is expressed at the cell surface as a tightly disulfide-linked multimer. RNA blot analysis revealed CD160 mRNAs of 1.5 and 1.6 kb whose expression was highly restricted to circulating NK and T cells, spleen and small intestine. Within NK cells CD160 is expressed by CD56dimCD16+ cells whereas among circulating T cells its expression is mainly restricted to TCRgd bearing cells and to TCRab+CD8brightCD95+CD56+CD28-CD27-cells. In tissues, CD160 is expressed on all intestinal intraepithelial lymphocytes. CD160 shows a broad specificity for binding to both classical and nonclassical MHC class I molecules. [provided by RefSeq, Jul 2008] (NCBI Entrez Gene Database, 11126)
Set type: biological term
Association: gene-biological term associations from literature-supported statements describing functions of genes
Measurement: association by literature curation

Genes (6):
- PIK3CG (phosphatidylinositol-4,5-bisphosphate 3-kinase catalytic subunit gamma)
- CD160 (CD160 molecule)
- PDCD1 (programmed cell death 1)
- RUNX1 (RUNX family transcription factor 1)
- TNFRSF14 (TNF receptor superfamily member 14)
- BTLA (B and T lymphocyte associated)
